# scapulocoracoid

Organism: Danio rerio
Source: Alliance of Genome Resources curated wild-type expression
Aspect: zebrafish anatomy

The cartilage from which both the scapula and coracoid develop.

Genes expressed here (6):
- col2a1a (collagen, type II, alpha 1a): (Hatching:Pec-fin, RNA in situ) PMID:12397114
- col2a1b (collagen, type II, alpha 1b): (Larval:Protruding-mouth, RNA in situ) PMID:20053275
- satb2 (SATB homeobox 2): (Hatching:Long-pec, RNA in situ) PMID:21089028; (Pharyngula:Prim-25, RNA in situ) PMID:21089028
- sec23a (Sec23 homolog A, coat complex II component): (Larval:Protruding-mouth, RNA in situ) PMID:16980979
- sox9a (SRY-box transcription factor 9a): (Hatching:Long-pec, RNA in situ) PMID:19210963; (Hatching:Pec-fin, RNA in situ) PMID:12397114
- sparc (secreted protein, acidic, cysteine-rich (osteonectin)): (Larval:Protruding-mouth, RNA in situ) PMID:18430553

Identifier: ZFA:0001455
Synonyms: coraco-scapular cartilage; scapulo-coracoid cartilage
Parent terms: is a pectoral fin cartilage; part of pectoral girdle
